Organism: Homo sapiens
Source: Harmonizome dataset GeneSigDB Published Gene Signatures
Set type: PubMedID
Association: gene-PubMedID associations by PubMedID of publication reporting gene signature
Measurement: association by data aggregation

Genes (9):
- ABCA5 (ATP binding cassette subfamily A member 5)
- ABCA6 (ATP binding cassette subfamily A member 6)
- ABCA8 (ATP binding cassette subfamily A member 8)
- ABCB1 (ATP binding cassette subfamily B member 1)
- ABCB4 (ATP binding cassette subfamily B member 4)
- ABCC1 (ATP binding cassette subfamily C member 1 (ABCC1 blood group))
- ABCC4 (ATP binding cassette subfamily C member 4 (PEL blood group))
- ABCG2 (ATP binding cassette subfamily G member 2 (JR blood group))
- TAP1 (transporter 1, ATP binding cassette subfamily B member)

Gene set: 17284363-Table4
Study: PMID:17284363
Link: http://genesigdb.org/genesigdb/signaturedetail.jsp?signatureId=17284363-Table4
